Set: UPCI:SCC103
Species: Homo sapiens
Database: Enrichr library Tissue Protein Expression from ProteomicsDB
Set type: proteins with high abundance in a cell line or tissue by mass spectrometry
Resource: https://www.proteomicsdb.org/

Genes (301):
CEACAM20, ASB1, AMPD1, DPPA3, PPP6R2, ITGB3BP, MYO7B, NBEAL2, TMEM18, ANKRD30BL, KARS1, TNFAIP1, KRT7, GADD45B, ZSWIM5, PES1, ZBTB41, PPARGC1A, FAU, FAM163A, ZNF430, DOC2B, SPMIP2, SLC30A10, PCGF3,
PIAS4, RNF133, SLC25A40, SUGP2, GPR137B, MIDN, FZD9, C12orf56, SHD, KLF11, CGRRF1, RPS24, EVC2, CNNM1, UTP20, PRSS53, SYVN1, SLC61A1, MACO1, HBEGF, ZNF608, ZNF616, STT3B, DUSP1, AAAS,
SERPINA12, SNAI3, OSGIN1, ITPRIPL1, LINC03042, RPAP1, NECAB2, PKD1, KCNB1, ALG8, ZNF425, FEM1B, CLCA1, TRIM29, PTGES, EID2, SHC2, SLC6A17, RNF145, SCG2, CNBD1, NFKBIL1, DUSP13B, EID1, CHTF18,
NEMP2, POLH, LRFN3, DCTPP1, PCSK4, TMEM218, KRTAP13-2, COMMD10, DERL2, ACSM4, CERS5, SLK, IFIT5, ANKRD55, HSFX1, SCAP, CLEC12B, NLRC3, FOXQ1, LRRC41, RPP30, CNN2, MAP7, BRD3, BEND2,
MARK3, PRR23E, LONRF3, FGFR2, DCLRE1B, DPY19L2P1, ZWILCH, TOR4A, KPNA2, GRM8, BEST4, CIP2A, ZNF329, SMG1, BRK1, DYNC2H1, LRFN5, VPS35L, SLC18A1, INTS11, ZNF780A, EIF2AK1, KCNN4, KLHL6, DHRS12,
PCDHGA2, SACK1A, RPS6KA4, SLC27A4, PRPF8, LINC00301, CCNK, ZNF347, ANKRD22, RCAN1, SPTSSB, DUSP15, XBP1, PRRT2, PRELID3B, RTTN, LRP1, GEMIN5, TUBA4B, TMBIM6, DTX4, ETV7, HRCT1, BAZ1A, SHC4,
ZNF524, IL1RAPL2, NT5DC2, ZNF519, IKBKE-AS1, STARD6, CDR2, CDK3, SNX14, KNTC1, NKX2-8, OR13C8, OR52A5, FANCI, KCNA7, FBXL17, SPG11, CXCL11, ZZEF1, DOCK11, ZC3H18, MAPKAP1, MUC19, GBP6, ASB8,
PEX13, CDKN3, ADAMTS8, RNF103, POLRMT, SLC25A37, TMEM138, TTLL1, OR5AC2, ST6GALNAC4, SPG7, ZMAT5, NOC2L, SCD5, RRP12, KLHL20, ARHGEF38, ITGB4, GPR20, FAM8A1, CTR9, KCNS2, ATL2, PEX39, VGLL3,
TMEM229B, ETV4, SV2B, LNX2, TGFBR2, NOPCHAP1, CENPP, KIRREL3, SRD5A3, C15orf61, ATAD3B, ZNF469, KRT84, IKBKE, GPR160, MAP3K11, MMP28, MLX, GPAA1, INCENP, SLC1A3, DMRTC2, ZNF124, SNCB, P3H4,
HEATR5B, MYNN, TLCD1, GPANK1, RGPD5, KLHL13, OR2AT4, INTS7, EIF2B4, NLGN4Y, TRIM50, TONSL, PGBD2, GFRAL, TRIM23, RORC, PNPT1, HENMT1, GRK1, POU4F2, NBAS, TACO1, IGHMBP2, IQGAP3, PKIB,
SHOX2, CYP2F1, YY2, RNF187, ZDHHC4, ZNF550, JDP2, KLF7, NPAS4, DDX11L8, HIP1R, FNDC5, GABRA5, AUP1, DYM, SLC44A3, LIMK2, KCNA2, SPZ1, DIPK2A, ISL1, RCE1, DLL3, CKAP5, SMOX,
DNAJC30, CASTOR3P, OR2B2, PHLDB3, FAM182A, PCGF1, NXF1, WFS1, SERPINB2, CDCA8, SRRD, BARX1, CNOT1, PP2D1, USP34, SLC15A4, ZNF404, GABRE, MBOAT1, ZNF285, OR4D10, PKD1L3, RAB3GAP2, TMEM179, ENTPD5,
CCNJ
